# liver genes

Organism: Homo sapiens
Source: Enrichr library Enrichr Users Contributed Lists 2020
Set type: gene lists contributed by users
Resource: https://maayanlab.cloud/Enrichr

Genes (163):
PFKM, SH2D5, DLX4, ASIC1, CXCL6, EPHA6, DLG5, PAX9, OFCC1, LIMS1, SLC1A5, SAMD15, RNF145, NEK11, LAMP5, NKAIN1, CACNB4, WDR35, PTHLH, RAET1G, WIF1, SMOX, ISM2, FBXO32, S100A11,
TMEM74B, GDF11, FCGBP, SLC16A3, SLC39A6, HSPB8, PNMA1, E2F5, PKP3, BICC1, MMD, BIRC7, CALHM3, VLDLR, TYRO3, DNAJB13, ATP8A2, GAD1, ARMC9, DLX1, PRKAA2, CHRNA7, STEAP1, DBN1, AMPD3,
LPCAT1, CS, DRP2, STRA6, RAET1L, GIPR, KIF3C, NAP1L1, LRP2, TENM3, UCN2, TGFB2, PRNP, SEL1L3, TSR1, DNER, FCHO1, ITGAV, ALX4, HRK, TEAD2, TNFAIP6, BZW2, SLC34A2, NFE2L3,
CXCL5, IL31RA, ATP1B3, SOX4, TEX15, SPOCD1, MMP10, EPS8L3, PPP1R14C, CTTNBP2, RPGRIP1L, ALDOA, DCHS2, GCM1, CDK6, TMEM67, FBXO41, OLIG3, HMGA2, NKPD1, ALOXE3, IMPDH1, TMEM43, FERMT1, SPECC1,
TLL2, SGPP2, RAP1GAP2, CPNE9, LAMA5, BHLHE41, DNAJC10, SLC6A6, PKIB, CORIN, TRPC1, SACS, CDK5R1, GYG1, CCDC74B, ATP6V0A4, OSMR, APCDD1, KLK1, PCSK1N, ADAMTS9, OLR1, SPINK13, PHACTR1, TSPAN5,
NRCAM, SPATA17, TRIM16, CHRFAM7A, LPCAT4, TRIM16L, STK39, TMEM51, TMEM236, CALB2, ARL4C, RPRM, CCDC74A, TNFRSF9, RBMS1, YBX3, SPP1, ENO2, IGDCC4, LHFPL5, GPR84, HK2, GRIP1, SLC35F3, SYT16,
SH3RF3, CSF1, RAET1E, SOX11, TRPV5, NCDN, GPC2, STEAP1B, CYP26B1, KCND2, OXTR, COLEC12, ORAI2
